# Bilateral alveolar cleft of maxilla

Organism: Homo sapiens
Source: Human Phenotype Ontology gene annotations

Nonmidline alveolar cleft of the maxilla.

Genes with this phenotype in their diseases (1):
- AMOTL1 (angiomotin like 1): craniofaciocardiohepatic syndrome (OMIM:621192, 1/1)

Identifier: HP:0410034
Parent terms: is a Cleft maxillary alveolar ridge
